Organism: Homo sapiens
Source: miEAA, miRTarBase mature

microRNAs (29):
hsa-miR-8084, hsa-miR-5688, hsa-miR-450b-3p, hsa-miR-5089-5p, hsa-miR-576-3p, hsa-miR-1296-5p, hsa-miR-514b-5p, hsa-miR-769-3p, hsa-miR-10a-5p, hsa-miR-3147, hsa-miR-6895-5p, hsa-miR-192-5p, hsa-miR-4512, hsa-miR-4781-3p, hsa-miR-7-2-3p, hsa-miR-513c-5p, hsa-miR-2861, hsa-miR-4468, hsa-miR-4796-5p, hsa-miR-1250-3p, hsa-miR-151a-3p, hsa-miR-218-5p, hsa-miR-6728-5p, hsa-miR-646, hsa-miR-7-1-3p,
hsa-miR-7160-3p, hsa-miR-495-3p, hsa-miR-4425, hsa-miR-6513-5p

microRNA set: EMB
